GSK2603358A
Homo sapiens, Probes & Drugs

Targets (4):
- AURKB (aurora kinase B): inhibitor; biochemical pActivity 5.89
- EIF2AK1 (eukaryotic translation initiation factor 2 alpha kinase 1): inhibitor; biochemical pActivity 5.97
- EIF2AK3 (eukaryotic translation initiation factor 2 alpha kinase 3): biochemical pActivity 9.7
- STK4 (serine/threonine kinase 4): inhibitor; biochemical pActivity 5.61
